solute:inorganic anion antiporter activity
Drosophila melanogaster, Gene Ontology annotations

Enables the transfer of a solute or solutes from one side of a membrane to the other according to the reaction: inorganic anion(out) + solute(in) = inorganic anion (in) + solute(out).

Identifier: GO:0005452
Synonyms: inorganic anion exchanger activity
Parent terms: is a antiporter activity
Child terms with annotated genes: organophosphate:phosphate antiporter activity (2); chloride:proton antiporter activity (2); chloride:bicarbonate antiporter activity (1)
Aspect: molecular function
Evidence codes: IDA direct assay; IEA electronic annotation

Genes annotated directly (4):
- Ae2 (Anion exchanger 2): enables, IEA
- CG5002 (uncharacterized protein): enables, IDA (has input oxalate(2-); has input hydrogencarbonate; occurs in basolateral plasma membrane; occurs in FBbt:00049475; has input sulfate) PMID:40356774
- Ndae1 (Na[+]-driven anion exchanger 1): enables, IEA
- Prestin (prestin): enables, IDA PMID:22321763; IDA PMID:25412730

Further genes annotated to more specific terms (4):
SCaMC, ClC-c, ClC-b, MFS16
